# renal hypomagnesemia 5 with ocular involvement

Organism: Xenopus laevis
Source: Alliance of Genome Resources disease annotations
Evidence codes: IEA electronic annotation

A hypomagnesemia characterized by autosomal recessive inheritance of renal magnesium wasting with hypercalcinosis, progressive renal failure and severe ocular involvement that has material basis in homozygous mutation in the CLDN19 gene on chromosome 1p34.2.

Associated genes (2):
- cldn19.S (claudin 19 S homeolog): implicated via orthology, IEA based on CLDN19 (Hsa)
- cldn19.L (claudin 19 L homeolog): implicated via orthology, IEA based on CLDN19 (Hsa)

Identifier: DOID:0060881
Synonyms: bilateral macular coloboma with hypercalciuria; CLDN19-RELATED CONDITION; familial hypomagnesemia with hypercalciuria, nephrocalcinosis and severe ocular involvement; FHHNC with severe ocular involvement; HOMG5; hypercalciuria-bilateral macular coloboma syndrome
Parent terms: is a primary hypomagnesemia; is a oculocerebrorenal syndrome; is a calcium metabolism disease; is a renal tubular transport disease; is a Hereditary Eye Diseases
